# DLX4 (distal-less homeobox 4)

Organism: Homo sapiens
Source: ChEA3 tissue library, circulatory
Content: genes co-expressed with the factor in samples of this tissue

Co-expressed genes (300):
SYT8, P2RX5, CEP72, FAM241B, DDX27, MISP, COCH, BAIAP2L1, IGFL1P1, WWC1, HOXC13, CHMP4C, MAPK8IP2, MCIDAS, KIRREL2, ALOX12B, TMEM40, RAB19, HNF4G, SACK1B, MST1R, PLEKHG4B, RPS6KA1, PHF21B, HKDC1,
CLDN1, LBX1, KCNAB2, GRB7, ZNF473, AC013467.1, NEUROG2, ASPNAT, ZBED2, KRT16, EVPL, SYP, NUP210, IFNLR1, SFN, PDZD4, PRSS22, OTX1, HSD17B10, TNNT1, ARHGEF5, NFS1, CDHR1, LRRN4, ENTPD2,
COL26A1, ARHGEF16, NSUN5, SLCO4A1, LSR, HMSD, TERT, DMKN, LHX1, CAPSL, PDZK1IP1, MANEAL, HES6, LMX1B, CELSR3, SURF2, RIPPLY2, B4GALNT1, PADI1, SPINT2, USP43, C10orf95, TMEM238, CDK5R2, WFDC2,
EEF1A2, DBNDD2, MT1F, HORMAD1, FAAHP1, TIMM17B, UCN2, CLPSL2, BRSK2, ZIC2, H2AB2, GALNT14, TP73, RP13-726E6.2, RP11-149F8.3, TUBB4A, IRX2-DT, SULT2B1, FBXL16, H2AB3, RIMS3, RP4-583P15.14, FAM169A, PADI2, DNAI1,
RARRES2P6, KRT18, CTSV, TNFAIP2, BATF3, RIPK4, ADGRB1, ABCA12, CTAGE4, MNX1, KRT8, TBC1D2, WDR45, UGT2B7, BUD23, C1QL4, CATSPERQ, RAP1GAP, NUDT1, RP1-34B20.4, KIAA0319, CAMSAP3, CSPG5, RP11-173M1.5, DDR1,
WDR62, KCTD14, RP11-392E22.9, ENTR1, MT1JP, NMU, ERVK3-1, ANXA8, CRIP1, GJB3, C19orf33, LARGE2, RP11-763B22.3, CYBA, CTNNBL1, CELSR2, MATN4, CRB3, MND1, CCNO, RPL8, GPR156, RP13-492C18.2, SLC2A4RG, SACK1H,
PALM3, AP1M2, UBE2S, PLP2, NDUFS3, TUBA4A, FAM25A, GREP1, GSS, BRIX1, S100A2, EMG1, TRAF2, PIP4K2C, KRT32, SLC7A5, CYP4F29P, KISS1R, IQCC, NBEAP3, ELF3, FBXO41, PRPF31, TRAIP, PAX2,
OR2W6P, MT1E, HMGB2P1, TUBB8B, RECQL4, PSG9, CHD5, RP1-228P16.1, TEDC1, PPME1, VSTM1, PCIF1, FBXO2, BRD9, ABTB2, CDC42BPG, GAD1, RTN4R, CDKN2D, RBM11, TRIM7, CD70, KHDC1L, ZBED10P, C2orf15,
KAAG1, RP13-644M16.1, SLC35H1, SDC4, RELB, PQBP1, KCNH8, LRTM2, TMEM151A, PRKCZ, RHEBL1, E2F2, CTAGE8, ADORA1, ZNF593, IL22RA1, EXOC3, KIF2C, S100A6, F8A1, LCN2, RASGEF1C, CCNE1, SEPTIN14P12, CTD-2124B8.2,
NELFCD, MAP7, ENO1, FAM156B, NMD3P1, TOP1MT, SYNGR3, SLC48A1, MYBL2, AC090945.1, HENMT1, RP3-461F17.1, OR2B6, ECI1, CITED4, DRC10, CDC25B, PPIH, MED10, LA16C-60H5.7, MTG2, PAX8, CDRT15P10, APOBEC3B, RPA3,
C1QL1, FAM81A, DCAF4, TMEM191B, CA10, POU5F1, LY6K, CTD-2331H12.5, INHBC, PDRG1, AC007325.4, LITAF, RBBP8, YIPF1, CITED1, PPFIA3, TUBB8P7, MAD2L2, GRIN2C, GNG13, PMS2P5, NME2, NOTUM, CNFN, CTAGE15,
PKMYT1, PKP3, AKR7A3, NETO1, RGS9BP, CRYBG2, BEGAIN, ELK1, ARHGEF35, SLC26A10P, TINAG, DOCK3, ZNF256, ACD, DLX1, GPRC5C, PRR36, KLHDC4, ACOT1, LLGL2, CHRM4, DNAAF3, UBE2C, RHPN2, GALR2
